Organism: Homo sapiens
Source: Probes & Drugs

Targets (7):
- CYP1A2 (cytochrome P450 family 1 subfamily A member 2): biochemical pActivity 5.07
- HPGD (15-hydroxyprostaglandin dehydrogenase): biochemical pActivity 5.35
- LMNA (lamin A/C): biochemical pActivity 4.85
- AMPC: biochemical pActivity 6.2
- CYP2C9 (cytochrome P450 family 2 subfamily C member 9): biochemical pActivity 4.72
- MMP13 (matrix metallopeptidase 13): biochemical pActivity 5.47
- CYP2C19 (cytochrome P450 family 2 subfamily C member 19): biochemical pActivity 5.19

Compound: ML033
